# D-tyrosyl-tRNA(Tyr) deacylase activity

Organism: Macaca mulatta
Source: Gene Ontology annotations
Aspect: molecular function
Evidence codes: IBA biological aspect of ancestor; IEA electronic annotation

Catalysis of the reaction: D-tyrosyl-tRNATyr + H2O = D-tyrosine + tRNATyr. Removal of a D-tyrosine from a charged tRNA(Tyr).

Genes annotated directly (3):
- DTD1 (D-aminoacyl-tRNA deacylase 1): enables, IBA
- DTD2 (D-aminoacyl-tRNA deacylase 2): enables, IBA; IEA
- F7G164: enables, IBA

Identifier: GO:0051500
Parent terms: is a D-aminoacyl-tRNA deacylase activity
